Organism: Homo sapiens
Source: Harmonizome dataset HMDB Metabolites of Enzymes
Set type: metabolite
Association: protein-metabolite associations by manual literature curation
Measurement: association by literature curation

Genes (80):
ACAP1, ASAP1, ATP10A, ATP10B, ATP10D, ATP11A, ATP11B, ATP11C, ATP8A1, ATP8A2, ATP8B1, ATP8B2, ATP8B3, ATP8B4, ATP9A, CAVIN2, INPP5D, INPPL1, PIGA, PIGB, PIGC, PIGF, PIGG, PIGH, PIGL,
PIGM, PIGN, PIGO, PIGQ, PIGS, PIGT, PIGU, PIGV, PIGW, PIGX, PIGY, PIGZ, PIK3C3, PIK3CA, PIK3CB, PIK3CD, PIK3CG, PIP4P1, PIP4P2, PISD, PITPNA, PITPNB, PITPNC1, PITPNM1, PITPNM2,
PITPNM3, PLA1A, PLCB1, PLCB2, PLCB3, PLCB4, PLCD1, PLCD3, PLCD4, PLCE1, PLCG1, PLCG2, PLCH1, PLCH2, PLCXD1, PLCXD2, PLCXD3, PLCZ1, PLEKHA8, PLSCR1, PLSCR2, PLSCR3, PLSCR4, PLSCR5, PLTP,
PREX1, PTDSS1, PTDSS2, PTEN, TPTE2

Gene list: PIP(20:2(11Z,14Z)/18:0)
Link: http://www.hmdb.ca/metabolites/HMDB10002
